Organism: Homo sapiens
Source: miEAA, GO Annotations indirect mature

microRNAs (298):
hsa-let-7a-5p, hsa-let-7b-5p, hsa-let-7c-5p, hsa-let-7d-5p, hsa-let-7e-5p, hsa-let-7f-5p, hsa-let-7g-5p, hsa-let-7i-5p, hsa-miR-106a-5p, hsa-miR-106b-5p, hsa-miR-1224-3p, hsa-miR-1227-3p, hsa-miR-1228-3p, hsa-miR-1234-3p, hsa-miR-1247-3p, hsa-miR-125a-3p, hsa-miR-1277-5p, hsa-miR-1286, hsa-miR-1293, hsa-miR-132-3p, hsa-miR-133a-3p, hsa-miR-133b, hsa-miR-138-5p, hsa-miR-142-5p, hsa-miR-143-3p,
hsa-miR-150-5p, hsa-miR-153-3p, hsa-miR-153-5p, hsa-miR-155-5p, hsa-miR-15a-5p, hsa-miR-15b-5p, hsa-miR-16-1-3p, hsa-miR-16-5p, hsa-miR-17-5p, hsa-miR-181a-5p, hsa-miR-1827, hsa-miR-186-3p, hsa-miR-190a-3p, hsa-miR-1910-3p, hsa-miR-192-5p, hsa-miR-195-5p, hsa-miR-197-3p, hsa-miR-200a-5p, hsa-miR-200b-5p, hsa-miR-20a-5p, hsa-miR-20b-5p, hsa-miR-2114-3p, hsa-miR-212-3p, hsa-miR-215-5p, hsa-miR-216a-5p,
hsa-miR-216b-5p, hsa-miR-218-5p, hsa-miR-219b-3p, hsa-miR-223-3p, hsa-miR-223-5p, hsa-miR-24-1-5p, hsa-miR-24-3p, hsa-miR-2467-3p, hsa-miR-26b-5p, hsa-miR-302a-3p, hsa-miR-302b-3p, hsa-miR-302c-3p, hsa-miR-302d-3p, hsa-miR-302e, hsa-miR-302f, hsa-miR-3065-3p, hsa-miR-3065-5p, hsa-miR-3116, hsa-miR-3122, hsa-miR-3123, hsa-miR-3130-3p, hsa-miR-3136-5p, hsa-miR-3141, hsa-miR-3151-5p, hsa-miR-3160-3p,
hsa-miR-3165, hsa-miR-3180-5p, hsa-miR-3187-3p, hsa-miR-3190-5p, hsa-miR-328-5p, hsa-miR-335-5p, hsa-miR-339-5p, hsa-miR-340-5p, hsa-miR-342-3p, hsa-miR-34a-5p, hsa-miR-34b-3p, hsa-miR-34b-5p, hsa-miR-34c-5p, hsa-miR-3612, hsa-miR-3613-3p, hsa-miR-363-5p, hsa-miR-365a-3p, hsa-miR-365b-3p, hsa-miR-3667-5p, hsa-miR-3675-3p, hsa-miR-369-3p, hsa-miR-369-5p, hsa-miR-3692-5p, hsa-miR-371a-5p, hsa-miR-371b-5p,
hsa-miR-372-3p, hsa-miR-372-5p, hsa-miR-373-3p, hsa-miR-373-5p, hsa-miR-374a-5p, hsa-miR-374b-5p, hsa-miR-375-3p, hsa-miR-377-3p, hsa-miR-377-5p, hsa-miR-378a-5p, hsa-miR-383-3p, hsa-miR-3913-5p, hsa-miR-3919, hsa-miR-3924, hsa-miR-3926, hsa-miR-3927-3p, hsa-miR-3934-5p, hsa-miR-410-3p, hsa-miR-4252, hsa-miR-4269, hsa-miR-4279, hsa-miR-4282, hsa-miR-4284, hsa-miR-4421, hsa-miR-4433a-3p,
hsa-miR-4438, hsa-miR-4439, hsa-miR-4447, hsa-miR-4451, hsa-miR-4458, hsa-miR-4472, hsa-miR-4474-3p, hsa-miR-448, hsa-miR-4483, hsa-miR-4487, hsa-miR-4495, hsa-miR-449a, hsa-miR-449b-5p, hsa-miR-4500, hsa-miR-450a-1-3p, hsa-miR-4513, hsa-miR-451b, hsa-miR-4529-5p, hsa-miR-455-3p, hsa-miR-455-5p, hsa-miR-4635, hsa-miR-4649-3p, hsa-miR-4659a-5p, hsa-miR-4659b-5p, hsa-miR-4665-3p,
hsa-miR-4668-5p, hsa-miR-4696, hsa-miR-4697-3p, hsa-miR-4709-3p, hsa-miR-4715-3p, hsa-miR-4722-5p, hsa-miR-4731-5p, hsa-miR-4747-5p, hsa-miR-4768-3p, hsa-miR-4768-5p, hsa-miR-4770, hsa-miR-4776-3p, hsa-miR-4777-5p, hsa-miR-486-3p, hsa-miR-488-5p, hsa-miR-491-5p, hsa-miR-492, hsa-miR-5004-3p, hsa-miR-500a-3p, hsa-miR-500a-5p, hsa-miR-501-3p, hsa-miR-501-5p, hsa-miR-5011-5p, hsa-miR-502-3p, hsa-miR-5089-5p,
hsa-miR-511-3p, hsa-miR-513a-3p, hsa-miR-518d-5p, hsa-miR-518e-5p, hsa-miR-518f-5p, hsa-miR-5196-5p, hsa-miR-5197-5p, hsa-miR-519a-5p, hsa-miR-519b-5p, hsa-miR-519c-5p, hsa-miR-519d-3p, hsa-miR-520a-3p, hsa-miR-520a-5p, hsa-miR-520b-3p, hsa-miR-520c-3p, hsa-miR-520c-5p, hsa-miR-520d-3p, hsa-miR-520e-3p, hsa-miR-520f-3p, hsa-miR-520f-5p, hsa-miR-520g-3p, hsa-miR-520g-5p, hsa-miR-520h, hsa-miR-522-5p, hsa-miR-523-5p,
hsa-miR-525-5p, hsa-miR-526a-5p, hsa-miR-526b-3p, hsa-miR-548av-3p, hsa-miR-548s, hsa-miR-548u, hsa-miR-549a-3p, hsa-miR-558, hsa-miR-5580-3p, hsa-miR-5582-5p, hsa-miR-5589-3p, hsa-miR-5589-5p, hsa-miR-5590-3p, hsa-miR-5590-5p, hsa-miR-5692b, hsa-miR-5692c, hsa-miR-5699-3p, hsa-miR-574-5p, hsa-miR-595, hsa-miR-6086, hsa-miR-6088, hsa-miR-6132, hsa-miR-6134, hsa-miR-615-3p, hsa-miR-616-5p,
hsa-miR-619-5p, hsa-miR-629-5p, hsa-miR-636, hsa-miR-640, hsa-miR-6499-3p, hsa-miR-650, hsa-miR-6506-5p, hsa-miR-6510-3p, hsa-miR-6510-5p, hsa-miR-6511a-5p, hsa-miR-6513-5p, hsa-miR-6516-3p, hsa-miR-6516-5p, hsa-miR-655-5p, hsa-miR-661, hsa-miR-6715b-5p, hsa-miR-6742-5p, hsa-miR-6745, hsa-miR-6748-5p, hsa-miR-6756-5p, hsa-miR-6758-3p, hsa-miR-6765-3p, hsa-miR-6766-5p, hsa-miR-6769a-5p, hsa-miR-6769b-5p,
hsa-miR-6771-3p, hsa-miR-6778-3p, hsa-miR-6787-3p, hsa-miR-6788-3p, hsa-miR-6790-3p, hsa-miR-6795-5p, hsa-miR-6796-5p, hsa-miR-6799-5p, hsa-miR-6804-3p, hsa-miR-6805-5p, hsa-miR-6807-5p, hsa-miR-6809-3p, hsa-miR-6821-3p, hsa-miR-6823-3p, hsa-miR-6831-5p, hsa-miR-6833-3p, hsa-miR-6836-5p, hsa-miR-6849-3p, hsa-miR-6855-3p, hsa-miR-6857-3p, hsa-miR-6867-5p, hsa-miR-6872-3p, hsa-miR-6873-3p, hsa-miR-6875-3p, hsa-miR-6885-5p,
hsa-miR-6887-5p, hsa-miR-7-1-3p, hsa-miR-7-2-3p, hsa-miR-7-5p, hsa-miR-7107-5p, hsa-miR-7109-5p, hsa-miR-7151-3p, hsa-miR-7161-5p, hsa-miR-7162-3p, hsa-miR-764, hsa-miR-765, hsa-miR-766-3p, hsa-miR-7855-5p, hsa-miR-7977, hsa-miR-8064, hsa-miR-8087, hsa-miR-8485, hsa-miR-873-5p, hsa-miR-887-5p, hsa-miR-92a-3p, hsa-miR-92b-5p, hsa-miR-93-5p, hsa-miR-98-5p

microRNA set: fatty acid binding (GO:0005504)
